Organism: Homo sapiens
Source: Harmonizome dataset GO Biological Process Annotations 2023
Set type: biological process
Association: gene-biological process associations from curated gene annotations
Measurement: association by literature curation

Genes (18):
BST2, CSF1, CSF1R, CSF2, CSF2RA, CSF2RB, IL12A, IL12B, IL34, IL5RA, JAK2, LYN, MAPK1, MAPK3, NMB, NMBR, OCSTAMP, PTK2

Set: positive regulation of leukocyte proliferation
Any process that activates or increases the frequency, rate or extent of leukocyte proliferation. (Gene Ontology, GO_0070665)
Link: http://amigo.geneontology.org/amigo/term/GO_0070665
